Disease: Autosomal recessive spastic paraplegia type 43
Species: Homo sapiens
Database: Orphanet rare diseases and associated genes
Description: Autosomal recessive spastic paraplegia type 43 is a rare, complex hereditary spastic paraplegia characterized by a childhood to adolescent onset of progressive lower limb spasticity, associated with mild to severe gait disturbances, extensor plantar responses, muscle weakness and severe distal atrophy, frequently with upper limb involvement. Additional features may include joint contractures, distal sensory loss and brisk or absent deep tendon reflexes. Other signs, such as depression, memory loss, optic atrophy (with vision loss) and brain iron deposition (revealed by brain imagery), have also been reported.
Identifier: ORPHA:320370
Parent terms: is a Autosomal recessive complex spastic paraplegia

Associated genes (1):
- C19orf12 (chromosome 19 open reading frame 12): disease-causing germline mutation(s), PMID:23857908
